Colon (part 4 of 6)
Homo sapiens, Enrichr library Jensen TISSUES

Set type: genes or proteins expressed in a tissue or cell type
Resource: http://tissues.jensenlab.org/

Genes, continued:
GOLPH3, OR51Q1, TPGS2, DDIT3, SPRY2, RNF138, TBC1D3F, SACS, SLC2A12, SLC17A9, VILL, TRIM43, PAPPA2, ARHGEF26, MYOZ1, DPRX, ABCC4, IVD, NIT2, MAGEB17, FGFR2, BUD31, DNAJC11, BAHD1, PRKAG2,
FAN1, STARD10, SSX2IP, GLIPR2, NUGGC, POU2AF3, KLF3, ZNF555, RANBP6, MAP3K3, OR4M1, CRELD1, H3C10, RAB27B, CHRNA1, MXD3, KIAA0930, DARS2, HLA-DMB, CCL28, LONRF1, CYP2C9, DGCR6L, PEX14, GPSM1,
MMACHC, CDKN2D, ZBTB35, SNAPC1, CAV2, SMYD4, KRT14, GOLGA3, HLA-DPB1, MAPRE1, LDLRAD3, MFSD2A, PDE3A, ZHX3, HBS1L, CREBL2, HJV, ZNHIT3, CAMKK2, CARD6, HIPK3, CKAP4, ACBD5, UTRN, ZNF430,
CNOT12, PRKACB, FGF9, SPACA4, ZBED1, PIGN, SYT17, PEMT, TNFRSF21, RABEP1, KRTAP20-4, IFFO1, DUSP11, FLOT2, CDH7, CFAP45, GNAL, AMN1, APOC1, PPP4R3A, TYW3, DLG1, KAT14, FGFRL1, IL27RA,
BSCL2, ARHGAP19, RRAGC, SZRD1, PLPP5, SELL, BLOC1S6, DCAF13, POTEH, ERICH5, ST8SIA5, CCDC3, ZDHHC9, AFAP1L1, PDE4A, KCNA4, MRPL50, ATP1A2, S1PR3, FRMD5, IL4I1, SCYL1, LRRC52, FAM120AOS, CPSF7,
NUP93, APOL4, ZNF691, XAB2, PRR5L, TMEM192, NRG1, KIF26B, WDR5B, PLCB2, EMSY, HIC1, EVA1B, ENPP3, ATP11AUN, ZNF267, TSLIG3B, SPINK7, SEL1L3, PRSS37, HCN3, IFNGR2, TIMP4, B3GALT5-AS1, IL17RE,
LILRB4, KCNJ5, ALG1, IQCH, TYW1, TMX4, RELCH, TOMM20L, ADAMTS15, SLC6A9, SLC5A12, SELP, CNTLN, FBXW10B, PIWIL2, C18ORF21, MROH7, LSM6, H2BC5, MTRES1, MYL2, OOSP1, CNBP, MTO1, SECTM1,
LONP1, ZC3HC1, ZNF114, MYADML2, LTAP1, PLEKHG5, B3GALT6, GPAT2, C12orf76, CDCA7, PLPP3, CWC22, CDPF1, PUS7, CFB, CDK15, GOLGA6L1, IPO5, C9orf163, PTPN12, ZNG1B, TRMT44, KIF18B, PRNT, DDX43,
ADGRA3, SMIM14, TM4SF4, GIMAP2, TNFRSF8, SYCE1, THSD1, KLF16, MSRB1, BACH1, GCNA, CSE1L, RAB8B, MYH2, IL18R1, TCEA3, KRT33A, GAP43, FKBP8, KCNAB1, STK10, BBOF1, ATN1, LOC100288966, MCCC2,
WDR1, SNRNP70, C1QTNF2, PRCP, FAM13C, ATP2C1, SOCS2, DYNC2I1, MORN4, HNRNPU, TMEM42, PPM1B, ST6GAL1, DUOXA2, OPA1, PTGES3L-AARSD1, GXYLT1, PDZD2, PRAMEF12, PDPN, COQ10A, RBSN, TTBK2, C12orf42, ACSBG1,
LIG4, E2F4, DLST, SCLY, TEX55, PLIN2, PLEKHA3, LCLAT1, P2RY2, ATF7, ADSL, PEX26, ZNF180, EPOP, CD109, ZNF195, CATSPERZ, AMT, TPK1, NBPF6, EYA3, APH1A, IDH2, PRSS42P, HAP1,
ADARB1, RHOJ, CIMIP2A, ETFDH, MTCL2, ITM2B, ING4, DCD, SACK1E, NLRP3, BCAS1, MEX3B, COPS3, XPA, HCAR2, RBM27, FAM180A, RBM14, ASIC2, FBLN2, SECISBP2L, SLC22A4, TF, APOL3, HESX1,
CPS1, GPC3, FOXN1, PPP2CB, CCPG1, LRRC53, TENM2, AKAP9, LUC7L, AVPR2, TMEM174, ARFGAP3, LIPE, FAM174A, LINC02897, WDR13, IGSF23, AGMAT, RIMS1, TIGD5, C3orf62, CHMP1A, GGA3, LAPTM4B, CD69,
SPAG16, PEA15, SLC25A5, ID2, ZNF784, GNB1L, SFR1, OR6B1, KIF25, FOXP2, EOMES, KCTD14, NMNAT1, DDR1, GPR52, GOLGA8R, WDR20, NUP210, SLC35B3, NNAT, GUCD1, TTC24, IL33R, SDF2, DNAJC24,
SAMM50, CACNA2D4, LRPAP1, COX7B, GALNT16, C18orf54, POTEM, GSKIP, ESYT1, CDSN, CEBPB, MIS12, PRRC2A, DNAJC5, RPIA, CPB2, NECTIN1, SETD9, PGAM2, ARHGAP35, PRMT3, PIP4P1, COPS7B, KLK13, CORO1C,
ANKLE2, CPEB1, ENTPD4, KCNE2, GOLPH3L, HMCN2, PLEKHA4, SMPX, C1orf94, CKAP2L, GJB1, KATNIP, CDHR2, FAM20B, DMTN, FUNDC1, SPINK14, PDCD4, DDX42, SPSB1, ZPBP2, TRIM64C, BCL9, ZNF174, ANKRD26,
C1orf116, LINC02089, SPP1, DMWD, PRMT1, EML4, ARHGEF10, ADGRL2, TTC21A, CCKAR, CC2D1B, ADAMTS13, HOXD9, ARHGEF18, AZI2, XPO4, AQR, PRDM6, CYP2C8, KRTAP15-1, RNF10, RNF19B, IGF2BP2, ITGB3, SERPINF1,
RIOK2, CC2D1A, DOLK, CLEC18B, SELPLG, FBRS, VIPR1, GINS2, FCER2, PPTC7, GPR149, INTS15, USP45, GALNT15, OTX2, HEY1, F2Z352, PAK5, CENPI, INAVA, MCCC1, RBAK, MT-CO1, AKAP7, ELF2,
C10orf95, COL2A1, KLB, DNAJC21, DGKQ, CENPP, AKAP17A, MAB21L3, PDAP1, GNA12, WSB1, PUS1, MTCP1, HRNR, CYP2A7, CHRM2, SIX4, MIGA1, NSG2, CAPN14, ZNF446, BOLA2, ACVR1, ANKS4B, SELENOH,
CYFIP1, USF1, PRORP, RPN1, CALCR, NEO1, MAPRE3, TAF11, KPNA2, SKA2, NLRP6, ATP2B4, SLC25A24, FOLR3, GSTP1, KIAA1549, SOCS6, MEGF9, IFRD1, MAGOHB, ACER3, KLK12, SOBP, KPNA5, TH,
NWD1, AGTR2, PCCA, MFNG, SNX11, MRM3, PAN3, MED31, ZW10, STAG2, TSKS, CDH24, DENND10, KRTCAP2, ASB7, PSMF1, LNPEP, CIB1, BIRC3, FEZ1, ADGRL1, ATG5, MARCHF8, TRAF1, PTGR2,
ANAPC13, METTL25B, LINC02871, SLU7, IFNA13, BDKRB2, SSTR1, DNAJC22, CRYBB3, MKNK2, EME2, IGFL3, DESI2, CLIC3, PRODH, C20orf144, JUND, KCNV2, H2BC14, SNTA1, MEST, SETD5, CUL5, CHRNA7, CNOT11,
SP6, DEF8, SH2D3C, PCMTD1, KALRN, PHF12, WDR89, CYP27A1, AGBL3, CFAP68, PLLP, MAP4K2, C9, SAXO1, DDX51, PSMA6, PILRB, DZIP3, TAFA1, PLXNB2, CLDN9, POLR1E, GFM1, KIFC1, RPUSD4,
LTB4R2, KRTAP9-2, NAPA, NEXN, CARD10, RIGI, RNF144A, CDC42BPA, DNAI7, CFAP69, NFE2L2, PTPN21, PIGF, PGGT1B, ZMAT2, YOD1, HMGN4, H2AC13, MYH14, MRPL11, OSGEPL1, AIM2, PLEKHF1, YI025, CYB561,
CREBZF, ZNF280B, FIBP, CEP131, PREP, PRICKLE4, ATP6AP1L, C1QTNF12, NPDC1, DGKH, E2F3, PNMT, RAP1A, MED15, TTC38, TKTL2, SMAP2, DEFB115, HMMR, SP100, POMT1, FCN1, RTN4, THOC2, PRELID1,
UBE2W, BIN3, PDIK1L, ASB2, ANXA8, VSNL1, MBD2, TERB1, PPP2R2B, AGTPBP1, F2Z313, PRRT4, OR10K1, NGB, CAT, NPY, FBXL14, TUBA3C, TP53INP1, ALG13, SSBP2, TDP2, ZMYM3, ZC3H10, LRRC39,
LINGO4, EWSR1, SRL, UBXN7, TAF12, SPRY4, RASGEF1C, SPATA2L, PLGRKT, ZNF644, LYPD3, REEP6, TMEM209, POLH, COMMD4, CFAP36, IL1R1, JAZF1, TENT5A, ATP6V0B, RAB15, PPP5D1P, MATN2, ROCK1, CLDN3,
HELQ, DHX30, EMC3, CDK18, EPB41, C6orf58, EFNA1, RBPMS, TG, MNMIP1, SH3YL1, HSD17B2, MAPKBP1, PRPS1, STYXL1, F8, FITM2, CYTIP, MYOM1, SC5D, A2BGT6, LRIT3, TNNC1, ZNF844, ENO3,
PPP1R3B, BIRC6, CIBAR2, DICER1, SMARCB1, TSPAN15, RGPD6, ERCC3, FBXO48, AC026703, RANBP10, IRF1, DTHD1, RMDN3, TMEM243, INSYN2B, LRRC75B, ARL11, WTIP, PABIR3, ZNF783, PDCD6, BCL2, LDLRAD2, SPZ1,
VAMP2, MYEOV, SKIDA1, SPTB, TMOD4, EEF2, QRFPR, TBCA, ASPSCR1, UFSP2, SHPRH, IFITM2, GLRA2, PCID2, SHC3, FAM9B, C1QTNF9B, COL27A1, BBLN, KNOP1, CIDEC, ATP6V0E2, DTNBP1, FBXL13, PRKCI,
POTEG, SCN8A, SLC30A9, DPYSL5, NFKBIB, MRM1, AKNAD1, BICRAL, SCP2D1-AS1, ZNHIT2, CTSK, HERC5, GALNT7, SMARCC1, PRSS3, SERPINB1, DBNL, KCNN2, MPL, AXL, AKNA, ZNF256, SALL4, RIC1, METTL4,
CMAHP, RNF169, RAB10, RPS23, SRP14, MRPS35, SIN3A, SHC4, TCTA, SMARCC2, NFE2L3, GP5, BMX, TSHR, SERF1A, CDC20, SPDEF, TRAF4, IHO1, TTC31, CDC50A, TRIP12, ZNF563, TAL1, SPECC1L,
ASCC1, APMAP, TUSC1, GCNT4, RNF24, EIF1AY, RAB23, CIMIP6, CYP46A1, SCAMP3, CHID1, LPAR1, PFKFB4, ACACB, RNF121, WDR87, EIF2S1, ZNF790, ESCO2, TRAFD1, DKK3, NPIPA1, EXOC7, PITPNM1, EDEM1,
LINC01565, ISL2, HEPACAM2, SAMD8, ELOA, FBXO4, NECTIN2, PRSS22, GNAI1, SNCG, SNX2, LRRN3, EGFL8, PPP2R3B, GHDC, PCDH1, ICA1L, DAOA, ACSS3, SPATC1L, DHAS1, HLA-E, FAM184B, CSNK1G2, SINHCAF,
ZSWIM5, SCG2, MPHOSPH9, APOBEC3G, GSTM2, COPS2, POTEB, CHTF8, MSL2, EIF4E3, DKK2, ANKRD40, FUT7, RAB2B, TRAF2, DEFA1, PTPRG, EPS8L1, USP12, MYBPC1, CD28, UPK3BL2, RPS19, ATG4A, CEMP1,
NQO2, AMOT, TBC1D15, SEMA4C, HMG20B, PIPOX, PCIF1, BRF1, ZBTB9, NBEAL1, SUMO2, ZBTB7A, NUP85, HECTD4, IGF2BP3, RIF1, IRF2BP1, VTA1, GGTLC2, FAM184A, TTLL11, CRADD, MTRR, FBXO6, TDRD15,
KCNG3, APRG1, LINC02875, ZFP62, FOXP4, TFAP2A, TMEM143, SCRT1, ARHGDIA, PANK1, PLIN1, SPMIP8, TRIOBP, TMX2, INIP, TRIM44, RARA, SEMA3D, MUS81, CDKN2B, PAXIP1, NID1, PRSS55, PTGDS, FOXJ2,
SIAE, CLIP2, COL24A1, HS6ST1, NPC2, C1orf122, TRIAP1, STUB1, GMIP, RPF2, CES5A, ABCA10, INTS11, ATAD5, EPS8, RAB3A, AKR1C1, CARNMT1, FAS, FAP, SLC25A37, VRTN, DNAJB8, CDCP1, TGFB2,
HS3ST6, POR, ELOF1, FGL1, BOK, PRICKLE1, LRRC34, UGT1A4, RGS2, LLGL2, MAPK7, ITPR3, SLC27A6, LMCD1, BANP, DKFZP779J2370, ADAMTS20, VPS52, H2AC1, CA2, LMX1A, SLC25A14, ARK2C, COX6A1P2, EMC8,
C19orf44, MCTS1, PIDD1, COL17A1, NARS1, HDDC3, NUP133, SSRP1, METTL21C, DBH, NOMO1, DEGS2, DPP10, LILRB2, GLA, ADAM12, PRR22, APEX1, MED27, COL9A3, GPR146, AZIN1, PTBP1, BST1, CLCN7,
GBF1, TUFT1, HACD1, NR2F1, SERPINA10, TRAPPC8, NABP1, CFAP53, CCDC66, USP16, SMAD6, VSTM1, TCP11L1, QRICH1, UNC13C, PYM1, ASF1B, GULP1, LEMD2, HSPA1L, IL36A, BLMH, H2AC4, ZC3H13, ADGRF1,
ATXN2L, APTX, SFRP5, RAI14, ASIP, SEMA3F, ETV6, PDLIM7, SCAF4, SMAD3, SIPA1, SYN1, GDF11, NFRKB, MACROD1, BCAN, TNFRSF6B, ZNF583, PROM1, CBY1, SFSWAP, MB, CD164, ISX, NRIP3,
CIB3, ATXN7L1, ARL13B, MRPS7, HAPLN1, PRTN3, SLC44A4, SMTNL1, PTPN20, NMU, ANTXR2, CRIPAK, PIK3R4, RNF180, FUCA1, MRPL52, FNIP1, GPBP1L1, CNOT6L, CROCC, TAAR1, Q8NAS8, LSM10, C2orf76, TPPP2,
PPP3R1, RGS9, DLG5, BLTP3B, PKD2, KIAA1217, TNFRSF11B, DSCC1, YEATS4, ZBED3, RAI1, EDA, CXXC1, ZNRF4, ANAPC2, RPL5, SLC9A9, PROX2, GMNC, PATZ1, CSTA, C14orf39, TMEM219, CEACAM5, YK004,
CSF1, GPALPP1, REEP3, LRRC38, NHEJ1, PRKAR2B, ZBTB3, CCDC90B, ADCY9, ZSCAN12, ALDH7A1, CASC3, DNM2, RPS13, PRKAR2A, CXADR, BCL2L15, ARF5, SSC5D, C5orf24, GABPB2, FYB2, LEAP2, PTPN1, UGT2B4,
HDX, PTPN6, POLR1H, VMAC, CENPL, CRAMP1, PCYT1A, JMJD4, FARSA, URB1, COL6A3, CHN2, CDK4, HILPDA, LOC101060037, ADGRF5, PCDH17, DLEC1, CRX, TBX3, POLR2E, SLAIN1, TCIM, MMD, TOP6BL,
GIPC2, GPR171, STRBP, PPM1D, SMG1, UBA52, GLIPR1L2, CASK, MAP4K1, RNF212, HINT3, DCTN4, PTPRU, TGFBR2, MAP9, SH2B1, OR10A7, DCDC2, SMG8, AFAP1L2, TRERF1, ARHGEF2, PRAMEF7, C9orf85, TRIT1,
RUFY3, CAPNS1, CSNK1A1, ARL6IP5, TGFB3, LFNG, STOML3, FAM180B, FBXL12, HGSNAT, CYP2R1, EOLA1, PLA2G3, TM9SF2, SDS, DOCK10, C5orf47, IRX2-DT, GNG10, RFX5, MAMLD1, EPHA10, PXMP4, PGK2, EFNA2,
SPEF2, PNMA3, CLEC10A, LEF1, G5E942, SLC60A1, GZMK, HOOK3, YIF1A, RAB3IL1, DCLK2, H4C3, TM9SF1, S100A14, EIF5A, GAB4, PYHIN1, DSEL, TUBB1, BCL7B, PREB, ZNF100, BBS2, ACLY, RNF26,
ERICH6B, S100PBP, HEPN1, FBXO33, MRPL57, RALGPS1, NR1H3, ANPEP, SESN3, LEO1, STX8, MBLAC2, ARLN, MSS51, CHMP2A, MCM9, THOC5, MTMR3, POM121, KRTAP13-1, SSX2B, ZNF45, LYPD6B, TBP, DKFZP667F0711,
ANKRD13D, NDUFAF8, TXLNB, ZNF765, MRPL12, LRP2BP, VEGFB, ULBP1, MT-ATP8, AGAP6, GPS1, H1-0, RBL2, ACER2, RAB11FIP1, ZNG1E, VENTX, DNAJC17, Q8NAX6, LEP, RAB18, KBTBD2, PGBD2, COMMD2, KRT37,
LRRC8D, SMTNL2, LITAF, SYCP3, PCDH8, PPP6R1, SULT1B1, GNE, SH3RF3, TNFRSF17, DUSP26, NRBF2, ACBD7, ASMTL, DHX40, FMNL3, AKT1S1, RAG2, GBA2, GABARAPL2, ENTR1, FBXW12, SPR, ZNF710, BTBD7,
KISS1, STARD3, ZNF681, SLC22A13, HLA-DRA, CFAP144, CABCOCO1, HYLS1, SLC26A11, MAP1LC3C, RFXANK, GCSH, ZNF112, TRIB1, RADX, DCTD, QARS, ISCA2, MTA2, FAM120B, C2CD4B, UBQLN2, BICD2, GPR78, ME2,
MBOAT2, PIGB, MTIF3, FDFT1, SEBOX, HSD17B12, BLVRB, MT-ND4, SMAD2, FAM43A, SNRPG, PDE12, GK5, ZCWPW1, DDX17, MTUS1, C6orf120, FIMP1, ZNF597, EXOSC2, ELF4, TMEM60, STC1, CLNK, GRB2,
PTP4A3, INS-IGF2, ZNF618, RPL24, INTS2, HOXC13, AFP, CST9, CDK9, TLR9, INO80D, SARM1, NUP88, CILP2, ZNF22, POLR3K, DBX1, OR10D3, SERPINB12, CCDC78, METTL6, HPF1, ZSCAN5A, L3MBTL3, PSENEN,
UBR5, FOSL2, PGA4, KDM6A, WDFY4, DNAI3, ZNF292, MARCHF1, GIGYF2, NFIX, MRPS30, STAM2, MGST2, DYNAP, ASCL4, ZNF532, PAM16, ABRAXAS2, STK11, LXN, DPY30, NOS1, MIOS, OSBPL7, GTF3C6,
CPSF3, GABRE, FUS, ZAP70, CCT6B, RYR2, KIAA1614, WDR5, SCARB1, TXNDC15, NUP35, ZNF274, CSPG4, SREK1, KLF5, EFS, CHI3L2, BFSP1, SPINT3, AC092811, DNAH3, CCDC71, PTP4A2, H3C15, SMURF1,
DIRAS3, SDE2, FBXO32, HNF1A, SLC30A5, FAM216A, MRGPRF, STMN4, DCTN6, LOC100128264, NSMCE4A, QRICH2, COL5A2, ACOT1, IGLON5, WDSUB1, ACSF3, NCF2, MPRIP, EIF4A2, IL24, AREG, TBK1, OTUD5, MUC13,
PGLYRP3, RBPMS2, DMKN, PIP4K2C, ARMH4, TECTA, AMY2B, SZT2, NEK2, FCHO2, SNHG32, FAM81B, ORM2, FOXD2, CARMIL3, SSX3, NUB1, IL2RG, MED24, UAP1, C8G, GTF2IRD2B, Q5JPA2, Q6ZRL6, CBX8,
CAVIN1, NADSYN1, ASAP1, SCN1A, KLHL6, TMPRSS9, EDF1, STAR, FAM168B, FKBP11, SIRAL1, CRISP3, SGMS2, LIN7B, TERF2, CUTA, CASKIN2, GUCY2F, MAPKAPK5, HMGCL, MTCL3, PRICKLE3, CAPN6, TUSC2, MED12L,
CEP192, UCHL3, RIOX2, SCN9A, RARB, TAPBPL, TRAPPC6B, CHTF18, TRMT2A, MANBAL, PARD6G, PWP2, KCNIP2, TPRX1, CRACR2A, NLRP7, ZNF582, IFFO2, MT1A, MIX23, CCNQ, BMPR1B, FEV, ZNF595, C1QB,
KCNMB1, SLC30A3, TRPM5, DYNC1H1, ST13, D6REZ9, SNX32, SHISA8, LHX1, CYTH2, I3L0H9, DCBLD1, COL3A1, TMEM45A, CCDC82, NKX3-2, UGT2A3, ABCC9, IZUMO3, CROT, CCDC12, KIFC2, RHD, GNPTAB, CCL4L1,
LSMEM1, NEGR1, CGNL1, APLNR, CNGA1, HMCES, KCNMA1, DDX54, SSH3, INO80C, CCT6A, MRPS31, ABCC12, OGA, PPP4R1L, FGF18, FKBP14, GANAB, MRPL22, KRT35, PAQR3, REST, INHBA, HSD3B1, JOSD1,
PLPP4, HRK, TMEM135, POLR1G, AFTPH, HIVEP3, BTNL9, UBC, JTB, BCAS4, SSNA1, CDC27, IL17D, CDK2AP2, ZNF354B, MTMR12, STXBP5, ZNF347, ZNF584, CYP2E1, NUF2, SPATA12, POU6F2, INPP5J, TIMM13,
TMEM208, ACSM5, ZNF182, LACC1, ZNG1F, SNRPA, MUSTN1, H1-7, PRR14L, RGP1, RPL14, TSPOAP1, ELOVL5, UBE2Z, ERCC2, RAC1, CIB2, MAP3K9, CABP5, PLA2G15, ZBED8, CD47, TRMU, FAM114A1, CRHR2,
BRSK2, RTL10, MYH11, GCSAML, PSMB11, KLHL26, ANO3, TMEM35A, SF3B4, MSANTD4, GPX8, MS4A2, PTMA, TRIM52, AIFM3, SDF4, GCNT3, ARSD, WDR91, ZNF354C, FIZ1, MAP7D2, GTF2H1, MYL1, ADAM22,
LMNTD1, FCGR1BP, JKAMP, LNPK, IFNK, C6orf163, SEC62, ST6GALNAC3, CX3CL1, ZNF136, MLXIPL, MYF6, FNDC3B, MRPS12, LOC729974, KRT222, TCIRG1, TPRG1L, ZNF33B, CD22, PARP4, MORF4L1, SEMA3C, IQCJ, MISP,
METTL27, SPMIP6, FKBP3, QKI, MRPL16, CLCN4, RTN1, CBS, SULT2A1, IFITM5, SRSF2, PLEKHF2, C1QTNF1, DDX4, PDZD9, RYBP, TMEM230, INKA1, TARBP1, P2RX6, ZPR1, MB21D2, TFAP2D, BTNL8, CABLES2,
CASP5, DVL1, AGK, GMPPB, CAPS2, SUGP1, GORAB, SPP2, NEDD4L, MBNL1, CDHR3, TMEM106C, STYX, RIMS3, ADGB, NGLY1, SMARCA2, SNAP25, BDKRB1, RGS7, MBD1, GNGT1, RUMY1, RASGRF2, FBXW5,
GFUS, CDC37, SERPINF2, ZNF766, CDH18, SLC7A6OS, RAC3, MRPL20, NMUR1, SECISBP2, ADA2, HNRNPA3, ENTPD6, PLA2G4D, ATG4B, EIF4G2, RNPS1, HCLS1, ARL4A, RPL21, RNPEP, IFITM1, MEX3C, GPC1, E7ER63,
ANXA7, DDX19A, JPH1, APOC2, TMEM59, RGS22, NIM1K, TUSC3, KIFBP, SEMA6A, PRR23C, COL4A3, CYB5D2, C19orf47, F5H2M6, SLC35B1, JPT1, STOM, RND2, ZSWIM8, FRK, NCKIPSD, PNLDC1, ABCA5, LYRM4,
SPANXN4, EGR3, KRTAP23-1, TIGD2, MYO1D, SPAG9, ZSWIM4, KPNA1, SORBS3, KRI1, COPG1, MED12, CASTOR1, MOG, GNB1, RECK, LRRC4C, PTK7, SPATA31E1, GLTP, MS4A14, GPHN, RNF133, SOD2, UBA3,
F8WDT6, LDLRAD1, COL13A1, GTF2E2, GOLGA8B, DYNLT3, SGCG, LAMC1, GATB, RNF214, PLEK2, PES1, CDH13, PTK2B, CHRNA4, TRAIP, TBX22, ZNF624, RBCK1, UBE2J1, SSX4, STAC2, KSR2, LILRB1, PPP3R2,
H4C16, GCSAM, RFX2, NLN, ORAI1, CCDC154, DCAF10, PRKCH, RFPL4A, CDC14B, GALNT17, ZNF177, MPPED1, ELMOD2, CHST9, NUFIP1, OR11H4, CATIP, NCOA3, NRSN1, NCK1, SPATA24, CDC40, PAK1, XPR1,
EMD, CRK, CCDC126, ACP6, FCGRT, GALK1, ZBTB8A, RHEB, PLXNB1, NKX3-1, ACOD1, CENPM, TBC1D1, C4BPA, CNTF, VSIR, TMED6, RBM7, CEBPZOS, PLEKHA6, ATP5F1D, KCTD8, POLA2, ORAI2, FGFBP2,
IFT74, NDC1, ATP13A3, FANCF, COPZ1, UBXN1, SNX15, UBR1, UBXN2A, MAPKAPK2, C10orf88, ACTL7A, HLF, DAGLA, XAGE2, PNPLA4, ATP5MF, PHLDA1, CXorf58, TASOR2, TMED1, USP19, LRFN5, TUBB8, DHRS4,
HMGN3, CLEC11A, SUPV3L1, FHL5, MTMR7, FAM174B, TRIM63, HECW1, NFKBIE, OFCC1, SCARF2, SPDYE2, C22orf39, FOXA3, GNG7, WEE1, MYO1C, SPATA31H1, ATP5IF1, TAS2R19, ARPIN, UQCR11, DMBT1, RAB13, ADPGK,
IL6, SGSM3, TBCD, FAAP100, PIGC, RHPN1, CACNA2D3, SNRPB, GPR45, ORC4, HSPG2, CLCA2, NTAQ1, CENPF, GRK6, SSR2, INPP4B, ARHGAP1, INSM1, OGG1, ST18, POGLUT1, ERI1, FBH1, SPAG4,
IL6R, ATG13, CCNF, CSGALNACT1, PLEKHJ1, IREB2, TAB2, SLC24A1, REEP1, DMAC2L, MAP2, PMS2, CWH43, PECR, FAM47B, A4GALT, BTN3A2, ALOX15, PGPEP1, SLC22A5, ZNF300, CHAD, OR2B11, PABPC1L2B, PRSS27,
CALML3, DOCK3, FAM163A, CRYAB, MLLT10, TMEM39B, PARP9, ZCWPW2, ERG, SLC25A53, C9J9V8, PADI2, OR10A5, NNMT, PALM, NAIF1, PVALB, ABHD1, CLTC, SLC25A10, MFSD11, CTTNBP2, CLDN12, GMDS, PUS10,
USP1, IL13RA1, SLC2A5, TSEN2, NDUFB9, ZNF622, SYT9, SLPI, DLL4, GCOM1, KCNJ5-AS1, HTATIP2, MAT1A, HIF1A, SIM2, HPX, CFI, SYT8, LRRC2, YG018, PRKCA, PHF24, MTX3, ESD, AGPAT4,
BET1L, UBAP2, MRPL14, F7, BCAM, PSMD10, KIF19, NAA35, CMC4, SMARCD2, ZDHHC3, CDO1, PPP1R17, DNALI1, CCR2, RIMKLB, GIGYF1, PDCL3, GPR68, C2CD2L, ZNF566, MACROD2, FABP4, OR4C16, SLC25A46,
ITIH6, ZFP41, DMTF1, CD160, CLN5, CLPTM1L, ANKRD2, RNF4, VSIG2, CTPS2, RHOD, CXCL10, ADM2, MT1M, TSPAN16, VPS13B, LSM11, MRPS22, ELL, EXOC3-AS1, TBCB, CUL2, SNX13, ENTPD1, PLD4,
YPEL1, ARL6IP4, SCD5, DENND6B, CDK14, COMT, SPHK2, PSEN2, NLRP2, NAA80, ANP32D, GPR18, TSPAN8, PDHX, BSX, WHRN, MT-CO2, GAPDHS, TMEM121, GSTM3, PLEKHS1, FAM131C, MRPL13, GRAP2, NIBAN1,
CNIH3, PRKCQ, KLHDC8A, NGRN, PRKD1, IRAK3, PEG10, KANK1, KRT5, CELF2, GRM8, ITPRIPL1, FKTN, FAM149B1, GATAD2B, NPR1, IQGAP1, FAAH, GNG3, MAN2B2, ATP10D, POLE3, TIAL1, PLPPR2, DCAF15,
COG7, BFAR, TP53I11, A2A3Q1, TMEM150B, ARID1A, MORN5, FAM89B, KCNH3, TSR2, NIPAL2, ARL5C, FRMD1, VIT, ALKBH7, ERCC6L2, CWC25, LRRC14B, MYO1H, ZNF683, FCSK, SLC25A40, FUT2, UBA1, TPSD1,
KIAA1191, RPL37, THAP10, NFKBIZ, IGSF8, PCDH11X, PPIL4, SLC2A1, ZNF548, FAM78B, USP43, ATOH8, ADD1, SIGLEC5, ADAR, WDPCP, TAF1L, RPL38, ITGB3BP, FTO, DVL2, EGLN3, FXN, ASNSD1, MYH9,
ING1, SPRYD3, TOMM20, IFI16, NCLN, ITPR2, UBE2N, RANBP2, S100A13, FUT6, SPIN1, MAP1LC3A, NOC3L, TCOF1, DUSP28, WWC1, BPGM, BAIAP2, RASD1, LCP2, XCR1, GRK3, GADL1, ACTR1B, CYP2A13,
SLC8A1, FBXL19, NME7, GFOD2, FAM3A, SPATA6, NALCN, EDDM3B, MUM1, AK7, COL22A1, MAVS, SDK2, CLEC18C, GALNT14, CD19, EDEM3, AK4, MGAT2, F2Z353, NUS1, GLUD2, PDXK, PGPEP1L, ANGPT1,
TAB1, SQSTM1, KYNU, TMEM128, STX12, NOMO2, SEPTIN7, CARD11, SLC25A33, INPP5F, ZDHHC16, SSU72, PIK3R3, KCTD16, DAB2, SPRY3, BRPF3, PHF8, EEPD1, ARL10, LMNB1, ARG1, UBALD1, PDCD2L, LOC100506302,
RAB2A, AGA, BLOC1S1, PHACTR4, SHLD2, ZNF763, GREM2, ZNF852, MSANTD1, MYLK3, TMEM26, HSPA5, ARHGAP10, CPA1, UQCC2, LILRA2, DIP2C, EVI2A, SCO1, TRMT61B, RIMKLA, SNAP91, CDC42, ALOX5, STAM,
AADAT, SHROOM1, ERP44, TPI1, F5H898, GPR137B, C3orf18, AAK1, PUM1, TASOR, ITPKC, SLC15A1, ZNF823, ADAM32, RNF175, RBMX2, KDM2A, PEX11G, SPATA32, PER2, PCDH10, PLEKHM2, EPB41L5, PPP3CB, NBPF14,
LOXL3, CCN3, ZEB2, ADAT1, EARS2, SETDB1, LRRIQ3, ST6GALNAC2, ENO1, SNX3, UMOD, PLA2G2A, DSC1, H3-5, ZNF239, IDI2, PTPRM, FCRL1, SLC9C2, WNT7A, UAP1L1, FARS2, INTS1, RPRD1A, EXOC3L1,
GADD45A, ABITRAM, SASS6, LAMTOR3, METTL14, CALML6, TXNDC2, ZNF319, RBP4, SMDT1, CD99L2, DIABLO, F8A2, FADS1, NELFB, KIAA1143, TCP11L2, EIF2B2, MED16, DGCR2, HIF3A, SMIM2, MAPK1, ZRANB2, ANAPC7,
EBAG9, NCOR1, TSR3, LBH, ARSF, LINGO1, IQCE, CPB1, LY6K, PNPLA8, TLCD1, TNFRSF10C, ABHD12, EPSTI1, TMX3, KRT8, PRMT2IP, CCDC61, IZUMO4, CCDC27, SLC44A2, OXTR, SLC25A39, CAMTA1, PAGE4,
DDX3X, VPS8, MOCS3, UIMC1, RHOH, TMEM129, CEP20, MFAP3L, HAUS5, GPX5, TDRD7, DPAGT1, PROKR1, LOC100131514, ENTPD7, IGSF9B, CHDH, SLC12A4, H2AC25, METTL2B, BBX, LINC01561, ERBB3, PYROXD1, H2AC15,
NSF, POPDC2, FAM219B, LAT2, TLE2, RPS6KB1, LTC4S, ARL6IP1, YLPM1, PABIR2, MAP3K10, AFAP1, RRAS, GDPGP1, CUL7, OXLD1, CMTM4, SUMF1, TNN, PLEKHA8, CMTM8, F13A1, SH3GL3, NELFA, TSPAN32,
CEMIP, THAP11, RBM12B, GRP, PDC, NSD1, LTB, HES2, HOXD1, CAPS, SAMD7, ZNF549, TRIM66, DCP2, DLG3, ZNF576, GRPEL2, MAIP1, TTLL5, TTC21B, PDE4B, ZNF217, CLCA1, EXOSC10, TMEM79,
PIAS2, IL12RB1, TMEM132A, DDX49, CLUL1, NDST1, PTGS2, UBE2V2, DAPK3, SRMS, GNAS, OR2M4, DHX57, HSDL1, ST3GAL3, RPP38, ZSCAN25, DPP4, CSAD, PSG3, C11orf91, PRKAR1B, USP33, TMEM141, DUSP29,
RBM39, TMEM190, CYB561D2, RAB3GAP2, MNDA, CLOCK, HOXC5, TSNARE1, ZFP2, LSAMP, TAF3, ARMH3, OLFML2B, GASK1A, HS3ST1, PPM1G, MCRIP1, NOSTRIN, ZNF613, TBX19, VGF, RALY, CUX1, CYB5D1, SOCS4,
NLRP12, HSPA12B, TMEM115, NFATC1, MAP6, CMTM2, HR, SERPINB5, CHURC1-FNTB, PRELID3B, SEC61G, IL1A, SERPIND1, NDUFB11, ATXN7L2, SNORC, EPHB4, COMMD9, SP1, GUCY1A1, NRG2, GTF2H4, ATAD3C, TSLIG3A, RPL18,
INF2, ALDH18A1, ACTC1, IFNGR1, GIPC3, POLR3C, STKLD1, JRKL, GPR31, XPNPEP2, PASD1, STEAP2, PRMT6, CCDC69, ISG15, UBE2E2, R3HCC1, CCDC144A, ACOT2, ZNF525, EXT2, HNRNPLL, DNASE1L2, QSOX2, C6orf47,
SIRT3, ZNF668, MRAP2, C11orf87, BPHL, DDX23, NTNG1, USH2A, ITPKB, SLC1A1, GPR183, MXD1, PRDX2, LRRC4B, WDR73, SPRED2, MRPL21, ZNF699, C1orf174, LILRA4, DEFB124, CNFN, ATP6AP1, DENND3, C12orf57,
RSPH1, PDIA5, XPOT, FAM209A, NPAS3, PDE1A, BTF3, COX7A1, VLDLR, SNUPN, HOXA4, FCRL5, IFI35, GPC4, PLD5, ATP9A, ARVCF, CTNNBL1, LRIG2, KCTD6, ITFG2, LRP6, ZNF346, UGT2B15, SPMIP7,
LCNL1, TTC23L, ZNF502, HTR5A, PAX4, TYSND1, BNIPL, AKAP8L, SPATA33, UBA5, ZFYVE16, ZNF646, LHX5, YIPF4, B4GALNT3, SYCE3, RAB21, SYTL4, DRC2, EPN1, NNT, CES4A, ANKRD20A2P, ZNF670, ZNF614,
NLGN4X, RHOU, ATF7IP, ADAMTSL5, HAUS8, ZDHHC4, ARRB1, LARP7, TMEM150A, MT-CYB, GAGE12J, A4D1Z2, CORO1B, ADCY4, OGDHL, THADA, SPINK9, UPP1, RETREG1, STXBP3, SNX9, PDZD4, HPCAL1, ITGA5, RBM23,
GNS, PXDNL, TTL, RETNLB, NACC1, NDUFA7, FAM161A, TMED4, PLEKHG1, PADI3, GAK, NDUFA12, ANKRD17, DSPP, SMIM8, PLCG1, DNAJC25-GNG10, UCP1, DLC1, FCRLA, PPP3CC, OR52K1, THOC7, NUDT13, TIMM9,
SLC32A1, CAND2, ZFYVE21, SGPL1, MGAT1, SUGCT, FERMT3, STON1, CASP1, ITGB6, BDNF, PTGFR, CATSPERE, PSRC1, IK, RAB4A, ADGRF3, RPS19BP1, API5, ARHGAP11A, FNDC3A, BAG5, SWT1, QDPR, ALG2,
FGGY, CELF6, PAOX, DNAH5, PRSS12, TBKBP1, CDHR5, C2CD3, TRAPPC6A, PTGES2, ASPN, ADAMTS19, ANKRD29, SLC25A30, RFT1, LRRC47, SAXO6, PTGES, SUV39H2, FXYD3, TMEM98, HYCC2, ABCB1, MMS22L, LRRC10,
VSIG10L, ACBD3, TMEM72, CCT8L2, LRTM1, TMEM119, FZD2, ATCAY, ADAMTS2, HPS6, ZNF77, OCEL1, SPATA21, GPR17, NR2C1, GPR143, PKHD1, SLC9A8, CNGA3, TMEM68, KIF7, FKBP7, DIP2C-AS1, TTC17, GSTA4,
PPP1R37, HGD, PTBP3, ORMDL1, TAGLN3, NES, ACTR3B, GKAP1, CYP17A1, H3-3A, GIT1, ALG3, RBM11, DIPK2B, FAM120C, ANKRD35, COG2, CYSRT1, DERA, FBXO24, PITHD1, STARD4, SDC1, SLC4A10, VAPA,
ANG, TUBA3D, HRG, ENG, GNMT, TGM6, MRPL18, SLAMF9, TULP3, SDHB, PPA2, FN1, ITK, PRR4, GPHRA, DYDC2, RUNX3, TIE1, TRIM16L, C11ORF48, PDE4DIP, ALPK3, FMO2, FH, TRABD
